microRNA set: GLB1L
Species: Homo sapiens
Database: miEAA, miRTarBase mature

microRNAs (12):
hsa-miR-122-5p hsa-miR-129-5p hsa-miR-143-3p hsa-miR-4534 hsa-miR-4708-5p hsa-miR-4770 hsa-miR-5003-3p hsa-miR-504-3p hsa-miR-6088 hsa-miR-6514-5p hsa-miR-8055 hsa-miR-8082
